GO term: leading edge of lamellipodium
Species: Dictyostelium discoideum
Database: Gene Ontology annotations
Description: That part of the lamellipodium which represents the distal part of the structure.
Identifier: GO:0061851
Parent terms: is a cell leading edge; part of lamellipodium
Aspect: cellular component
Evidence codes: IDA direct assay; IEA electronic annotation

Genes annotated directly (22):
- act1 (hypothetical protein): is active in, IDA PMID:11425877
- act11 (hypothetical protein): is active in, IDA PMID:11425877
- act12 (hypothetical protein): is active in, IDA PMID:11425877
- act13 (hypothetical protein): is active in, IDA PMID:11425877
- act14 (hypothetical protein): is active in, IDA PMID:11425877
- act15 (hypothetical protein): is active in, IDA PMID:11425877
- act16 (hypothetical protein): is active in, IDA PMID:11425877
- act19 (hypothetical protein): is active in, IDA PMID:11425877
- act2 (hypothetical protein): is active in, IDA PMID:11425877
- act20 (hypothetical protein): is active in, IDA PMID:11425877
- act21 (hypothetical protein): is active in, IDA PMID:11425877
- act4 (hypothetical protein): is active in, IDA PMID:11425877
- act5 (hypothetical protein): is active in, IDA PMID:11425877
- act6 (hypothetical protein): is active in, IDA PMID:11425877
- act7 (hypothetical protein): is active in, IDA PMID:11425877
- act8 (hypothetical protein): is active in, IDA PMID:11425877
- act9 (hypothetical protein): is active in, IDA PMID:11425877
- arpC (actin related protein 3): is active in, IDA PMID:11425877
- carmil (leucine-rich repeat-containing protein): is active in, IDA PMID:11425877
- myoB (class I myosin): located in, IDA PMID:8980908; IEA
- myoD (class I myosin): located in, IDA (existence overlaps asexual reproduction) PMID:8980908; IEA
- nap1 (hypothetical protein): located in, IDA PMID:39332399
